microRNA set: inner ear development (GO:0048839)
Species: Homo sapiens
Database: miEAA, GO Annotations indirect mature

microRNAs (240):
hsa-miR-4695-5p, hsa-miR-552-3p, hsa-miR-4659b-3p, hsa-miR-129-5p, hsa-miR-6769a-5p, hsa-miR-5006-3p, hsa-miR-19b-3p, hsa-miR-100-5p, hsa-miR-543, hsa-miR-7-5p, hsa-miR-513c-3p, hsa-miR-3190-5p, hsa-miR-6826-3p, hsa-miR-6740-3p, hsa-miR-631, hsa-miR-6739-5p, hsa-miR-3940-5p, hsa-miR-128-3p, hsa-miR-142-5p, hsa-miR-450b-5p, hsa-miR-378f, hsa-miR-5008-5p, hsa-miR-455-5p, hsa-miR-204-5p, hsa-miR-1181,
hsa-miR-4306, hsa-miR-6795-3p, hsa-miR-3679-3p, hsa-miR-450a-1-3p, hsa-miR-6756-5p, hsa-miR-6870-3p, hsa-miR-7849-3p, hsa-miR-4319, hsa-miR-498-5p, hsa-miR-1227-3p, hsa-miR-505-3p, hsa-miR-3609, hsa-miR-26b-5p, hsa-miR-138-5p, hsa-miR-190a-3p, hsa-miR-218-5p, hsa-miR-623, hsa-miR-522-3p, hsa-miR-6873-3p, hsa-let-7i-5p, hsa-miR-561-5p, hsa-miR-124-3p, hsa-miR-141-3p, hsa-miR-29b-1-5p, hsa-miR-378h,
hsa-miR-4446-5p, hsa-miR-548c-3p, hsa-miR-4301, hsa-miR-34c-5p, hsa-miR-371a-5p, hsa-miR-7109-3p, hsa-miR-148a-3p, hsa-miR-30a-5p, hsa-miR-4659a-3p, hsa-miR-98-5p, hsa-miR-4755-5p, hsa-miR-4272, hsa-miR-3922-3p, hsa-miR-1270, hsa-miR-548z, hsa-miR-33b-5p, hsa-miR-324-3p, hsa-miR-296-3p, hsa-miR-155-5p, hsa-miR-125b-5p, hsa-miR-2681-5p, hsa-miR-3667-3p, hsa-miR-4677-5p, hsa-miR-5003-3p, hsa-miR-6739-3p,
hsa-miR-576-5p, hsa-miR-510-3p, hsa-miR-4531, hsa-miR-93-3p, hsa-miR-4653-5p, hsa-miR-4664-5p, hsa-miR-5011-5p, hsa-miR-23a-5p, hsa-miR-2117, hsa-miR-378e, hsa-miR-5189-3p, hsa-miR-548ah-5p, hsa-miR-99a-5p, hsa-miR-301b-5p, hsa-miR-122-5p, hsa-miR-340-5p, hsa-miR-4651, hsa-miR-192-3p, hsa-miR-153-5p, hsa-miR-580-5p, hsa-miR-8080, hsa-miR-6812-5p, hsa-miR-362-5p, hsa-miR-299-5p, hsa-miR-6071,
hsa-miR-6766-5p, hsa-miR-6839-3p, hsa-miR-6768-5p, hsa-miR-605-5p, hsa-miR-6733-5p, hsa-miR-10a-5p, hsa-miR-548bb-3p, hsa-miR-106b-5p, hsa-miR-199a-5p, hsa-miR-140-5p, hsa-miR-27b-3p, hsa-miR-6728-3p, hsa-miR-4263, hsa-miR-548ac, hsa-miR-181d-5p, hsa-miR-181a-5p, hsa-miR-34a-5p, hsa-miR-4507, hsa-miR-181b-5p, hsa-miR-3692-5p, hsa-miR-8058, hsa-miR-183-5p, hsa-miR-6793-3p, hsa-miR-548ap-3p, hsa-miR-4279,
hsa-miR-146a-3p, hsa-miR-145-5p, hsa-miR-619-3p, hsa-miR-6835-3p, hsa-miR-126-3p, hsa-miR-21-5p, hsa-miR-3613-3p, hsa-miR-942-5p, hsa-miR-638, hsa-miR-3606-3p, hsa-miR-1277-5p, hsa-miR-548d-3p, hsa-miR-146a-5p, hsa-miR-3153, hsa-miR-3924, hsa-miR-670-5p, hsa-miR-210-3p, hsa-miR-34b-3p, hsa-miR-320a-3p, hsa-miR-620, hsa-miR-6817-3p, hsa-miR-181c-5p, hsa-miR-548h-3p, hsa-miR-6830-5p, hsa-miR-23a-3p,
hsa-miR-20a-5p, hsa-miR-193a-3p, hsa-miR-6887-3p, hsa-miR-548t-3p, hsa-miR-3156-3p, hsa-miR-7154-5p, hsa-miR-29b-3p, hsa-miR-30b-5p, hsa-miR-33a-5p, hsa-miR-6819-5p, hsa-miR-106b-3p, hsa-miR-6832-3p, hsa-miR-137-3p, hsa-miR-345-3p, hsa-miR-6729-3p, hsa-miR-335-5p, hsa-miR-548at-5p, hsa-miR-501-5p, hsa-miR-514b-3p, hsa-miR-544a, hsa-miR-7159-3p, hsa-miR-20b-5p, hsa-miR-627-3p, hsa-miR-375-3p, hsa-miR-3176,
hsa-miR-106a-5p, hsa-miR-4482-3p, hsa-miR-378c, hsa-miR-422a, hsa-miR-6740-5p, hsa-miR-8060, hsa-miR-608, hsa-miR-6738-3p, hsa-miR-200a-3p, hsa-miR-4463, hsa-miR-511-5p, hsa-miR-133a-3p, hsa-miR-193b-3p, hsa-miR-629-5p, hsa-miR-203a-3p, hsa-miR-7156-5p, hsa-miR-4668-3p, hsa-miR-3661, hsa-miR-20a-3p, hsa-miR-7110-3p, hsa-miR-9-3p, hsa-miR-489-3p, hsa-miR-625-5p, hsa-miR-185-5p, hsa-miR-342-5p,
hsa-miR-6748-5p, hsa-miR-6131, hsa-miR-6826-5p, hsa-miR-519d-3p, hsa-miR-500b-5p, hsa-miR-378i, hsa-miR-548aa, hsa-miR-23b-3p, hsa-miR-4799-5p, hsa-miR-125a-5p, hsa-miR-429, hsa-miR-23b-5p, hsa-miR-4695-3p, hsa-miR-513a-3p, hsa-miR-3921, hsa-miR-5192, hsa-miR-6828-3p, hsa-miR-6747-5p, hsa-miR-526b-3p, hsa-miR-6769b-5p, hsa-miR-514a-3p, hsa-miR-378a-3p, hsa-miR-4644, hsa-miR-4732-3p, hsa-miR-378d,
hsa-miR-4766-5p, hsa-miR-130b-5p, hsa-miR-6734-3p, hsa-miR-17-5p, hsa-miR-7155-5p, hsa-miR-93-5p, hsa-miR-4273, hsa-miR-6875-3p, hsa-miR-4262, hsa-miR-5009-5p, hsa-miR-378b, hsa-miR-3690, hsa-miR-6737-5p, hsa-miR-133a-5p, hsa-miR-301a-5p
